Organism: Rattus norvegicus
Source: Alliance of Genome Resources disease annotations
Evidence codes: IEA electronic annotation

Associated genes (1):
- Col8a2 (collagen type VIII alpha 2 chain): implicated via orthology, IEA based on COL8A2 (Hsa)

Disease: posterior polymorphous corneal dystrophy 2
A posterior polymorphous corneal dystrophy that has material basis in heterozygous mutation in the COL8A2 gene on chromosome 1p34.3.
Identifier: DOID:0110856
Synonyms: PPCD2
Parent terms: is a autosomal dominant disease; is a posterior polymorphous corneal dystrophy
